Organism: Homo sapiens
Source: miEAA, GO Annotations indirect mature

microRNAs (37):
- hsa-miR-106a-5p
- hsa-miR-106b-3p
- hsa-miR-106b-5p
- hsa-miR-1277-5p
- hsa-miR-17-5p
- hsa-miR-190a-3p
- hsa-miR-20a-5p
- hsa-miR-20b-5p
- hsa-miR-26b-5p
- hsa-miR-3153
- hsa-miR-335-5p
- hsa-miR-342-5p
- hsa-miR-3609
- hsa-miR-3924
- hsa-miR-4263
- hsa-miR-4463
- hsa-miR-450a-1-3p
- hsa-miR-4651
- hsa-miR-4664-5p
- hsa-miR-4799-5p
- hsa-miR-5011-5p
- hsa-miR-505-3p
- hsa-miR-519d-3p
- hsa-miR-526b-3p
- hsa-miR-548ah-5p
- hsa-miR-576-5p
- hsa-miR-608
- hsa-miR-6733-5p
- hsa-miR-6737-5p
- hsa-miR-6739-5p
- hsa-miR-6747-5p
- hsa-miR-6756-5p
- hsa-miR-6766-5p
- hsa-miR-6812-5p
- hsa-miR-6819-5p
- hsa-miR-7155-5p
- hsa-miR-93-5p

microRNA set: corticotropin hormone secreting cell differentiation (GO:0060128)
